Organism: Danio rerio
Source: FishEnrichr library GO Biological Process GeneRIF Predicted zscore
Set type: genes predicted for the term from their co-expression with genes already linked to it

Genes (96):
- inppl1a (inositol polyphosphate phosphatase like 1a)
- alcamb (activated leukocyte cell adhesion molecule b)
- hoxb1a (homeobox B1a)
- smarcc1a (SWI/SNF related BAF chromatin remodeling complex subunit C1a)
- gli2b (GLI family zinc finger 2b)
- meis3 (myeloid ecotropic viral integration site 3)
- panx1a (pannexin 1a)
- sox9a (SRY-box transcription factor 9a)
- unc45b (unc-45 myosin chaperone B)
- fzd7a (frizzled class receptor 7a)
- akt2 (AKT serine/threonine kinase 2)
- tcf3a (transcription factor 3a)
- col4a5 (collagen type IV alpha 5 chain)
- prpf8 (pre-mRNA processing factor 8)
- yap1 (Yes1 associated transcriptional regulator)
- cdkn1ca (cyclin dependent kinase inhibitor 1Ca)
- paics (phosphoribosylaminoimidazole carboxylase, phosphoribosylaminoimidazole succinocarboxamide synthetase)
- ewsr1a (EWS RNA binding protein 1a)
- notch3 (notch receptor 3)
- utp25 (UTP25 small subunit processor component)
- cemip2 (cell migration inducing hyaluronidase 2)
- hmcn2 (hemicentin 2)
- id1 (inhibitor of DNA binding 1, HLH protein)
- nog1 (noggin 1)
- pcna (proliferating cell nuclear antigen)
- fbn3 (fibrillin 3)
- sae1 (SUMO1 activating enzyme subunit 1)
- greb1 (growth regulating estrogen receptor binding 1)
- wls (Wnt ligand secretion mediator)
- hcfc1a (host cell factor C1a)
- ephb4a (eph receptor B4a)
- col4a6 (collagen, type IV, alpha 6)
- ror2 (receptor tyrosine kinase-like orphan receptor 2)
- mmp15b (matrix metallopeptidase 15b)
- amotl2a (angiomotin like 2a)
- dag1 (dystroglycan 1)
- plod1a (procollagen-lysine, 2-oxoglutarate 5-dioxygenase 1a)
- col18a1a (collagen type XVIII alpha 1 chain a)
- wnt5b (wingless-type MMTV integration site family, member 5b)
- pax3b (paired box 3b)
- rad21a (RAD21 cohesin complex component a)
- cad (carbamoyl-phosphate synthetase 2, aspartate transcarbamylase, and dihydroorotase)
- dvl2 (dishevelled segment polarity protein 2)
- gli1 (GLI family zinc finger 1)
- smo (smoothened, frizzled class receptor)
- pes1 (pescadillo ribosomal biogenesis factor 1)
- myf5 (myogenic factor 5)
- igf2bp1 (insulin like growth factor 2 mRNA binding protein 1)
- lamb1a (laminin subunit beta 1a)
- heatr1 (HEAT repeat containing 1)
- zbtb16a (zinc finger and BTB domain containing 16a)
- ephb4b (eph receptor B4b)
- sec31a (SEC31 homolog A, COPII coat complex component)
- frem1b (Fras1 related extracellular matrix 1b)
- her8a (hairy-related 8a)
- meox1 (mesenchyme homeobox 1)
- arf1 (ARF GTPase 1)
- hoxd4a (homeobox D4a)
- smarca4a (SWI/SNF related BAF chromatin remodeling complex subunit ATPase 4a)
- cdh2 (cadherin 2, type 1, N-cadherin (neuronal))
- prim1 (DNA primase subunit 1)
- lig3 (DNA ligase 3)
- cdon (cell adhesion associated, oncogene regulated)
- tfap2c (transcription factor AP-2 gamma (activating enhancer binding protein 2 gamma))
- ajuba (ajuba LIM protein)
- efemp2a (EGF-like fibulin extracellular matrix protein 2a)
- boc (BOC cell adhesion associated, oncogene regulated)
- wnt3a (wingless-type MMTV integration site family, member 3A)
- gspt1l (G1 to S phase transition 1, like)
- ybx1 (Y box binding protein 1)
- carm1 (coactivator associated arginine methyltransferase 1)
- ssrp1a (structure specific recognition protein 1a)
- sulf1 (sulfatase 1)
- lama1 (laminin subunit alpha 1)
- fgfr1a (fibroblast growth factor receptor 1a)
- cyp2aa9 (cytochrome P450, family 2, subfamily AA, polypeptide 9)
- nucleolin (nucleolin multifunctional protein)
- fbl (fibrillarin rRNA 2'-O-methyltransferase)
- selenon (selenoprotein N)
- hoxc9a (homeobox C9a)
- dld (deltaD)
- prps1a (phosphoribosyl pyrophosphate synthetase 1A)
- epha4a (eph receptor A4a)
- serpinh1b (serpin peptidase inhibitor, clade H (heat shock protein 47), member 1b)
- pard6gb (par-6 family cell polarity regulator gamma b)
- vangl2 (VANGL planar cell polarity protein 2)
- cyp26a1 (cytochrome P450 family 26 subfamily A member 1)
- fgf3 (fibroblast growth factor 3)
- frem3 (Fras1 related extracellular matrix 3)
- nolc1 (nucleolar and coiled-body phosphoprotein 1)
- cers2b (ceramide synthase 2b)
- neurog1 (neurogenin 1)
- gli2a (GLI family zinc finger 2a)
- fras1 (Fraser extracellular matrix complex subunit 1)
- gpc4 (glypican 4)
- e2f7 (E2F transcription factor 7)

Gene set: rhombomere 4 development (GO:0021570)
